Abnormality of the spleen
Homo sapiens, DisGeNET, all sources

UMLS: C4025749
Class: Anatomical Abnormality

Score 0.1 to 0.3 (26):
RERE BRAF GABRD GLB1 HBB KRAS MYC NRAS PTPN11 RAF1 RASA2 RIT1 RRAS SKI SOS1 SOS2 WT1 HMGA2 LZTR1 KCNAB2 MRAS KAT6B LEMD3 POMP PRDM16
A2ML1
